# receptor ligand activity

Organism: Drosophila melanogaster
Source: Gene Ontology annotations
Aspect: molecular function
Evidence codes: IBA biological aspect of ancestor; IDA direct assay; IEA electronic annotation; IGI genetic interaction; IMP mutant phenotype; IPI physical interaction; ISS sequence or structural similarity

The activity of a gene product that interacts with a receptor to effect a change in the activity of the receptor. Ligands may be produced by the same cell that expresses the receptor. Ligands may also be expressed at the plasma membrane of an adjacent cell (e.g. Notch ligands) or be secreted and diffuse extracellularly from their point of origin to the receiving cell (e.g. interleukins).

Genes annotated directly (46):
- Ilp7 (Insulin-like peptide 7): enables, ISS
- Ilp6 (Insulin-like peptide 6): enables, ISS
- Pvf1 (PDGF- and VEGF-related factor 1): enables, IDA (has input Pvr; part of vascular endothelial growth factor receptor signaling pathway) PMID:11595182
- vn (vein): enables, IDA (has input Egfr; part of epidermal growth factor receptor signaling pathway) PMID:9531530
- egr (eiger): enables, IDA (has input wgn) PMID:33824334; IDA (has input grnd) PMID:33824334
- Ama (Amalgam): enables, IDA (has input Nrt; part of heterophilic cell-cell adhesion) PMID:10970840
- Ilp8 (Insulin-like peptide 8): enables, IMP (has input Lgr3; part of adenylate cyclase-activating G protein-coupled receptor signaling pathway) PMID:26429885
- trk (trunk): enables, IDA (has input tor; part of torso signaling pathway) PMID:28087630
- Wnt5 (Wnt oncogene analog 5): enables, IMP (has input drl) PMID:23979591
- jeb (jelly belly): enables, IDA (has input Alk; part of cell surface receptor protein tyrosine kinase signaling pathway) PMID:17285636
- grk (gurken): enables, IDA (has input Egfr; part of epidermal growth factor receptor signaling pathway) PMID:11782411; IEA
- Delta (delta): enables, IDA (has input N; part of Notch signaling pathway) PMID:10935637; IDA (has input N; part of Notch signaling pathway) PMID:15611340; IDA (has input N; part of Notch signaling pathway) PMID:20203305; IEA
- spz (spatzle): enables, IDA (part of Toll signaling pathway) PMID:12872120; IDA (has input Tl; part of Toll signaling pathway) PMID:15197269; IDA (has input Tl; part of Toll signaling pathway) PMID:24282309; IDA (has input Tl; part of Toll signaling pathway; has input Toll-7; part of Toll signaling pathway) PMID:31088910
- fog (folded gastrulation): enables, IDA PMID:24222713; IDA (part of G protein-coupled receptor signaling pathway; occurs in extracellular region; directly positively regulates G protein-coupled receptor activity) PMID:35876688
- Wnt4 (Wnt oncogene analog 4): enables, IGI with otk (has input otk) PMID:38474329
- Ilp5 (Insulin-like peptide 5): enables, IDA (has input InR) PMID:20974844; IDA (has input InR; part of insulin receptor signaling pathway) PMID:29892262
- daw (dawdle): enables, IDA (has input put; part of activin receptor signaling pathway) PMID:19766717; IDA (has input babo; part of activin receptor signaling pathway) PMID:22563507
- cmpy (crimpy): enables, IBA
- Lk (Leucokinin): enables, IDA (has input Lkr; part of G protein-coupled receptor signaling pathway) PMID:12163486
- RYa (RYamide): enables, IPI with RYa-R PMID:21704020
- Tollo (tollo): enables, IPI with Cirl (has input Cirl) PMID:36890234
- spi (spitz): enables, IDA (part of epidermal growth factor receptor signaling pathway; has input Egfr) PMID:10688656; IDA (part of epidermal growth factor receptor signaling pathway; has input Egfr) PMID:15329724; IDA (has input Egfr; part of epidermal growth factor receptor signaling pathway) PMID:7601354; IDA (has input Egfr; part of epidermal growth factor receptor signaling pathway) PMID:7651519; 2 more
- CG17739 (uncharacterized protein): enables, IGI with LpR2, LpR1 (has input LpR2; part of neuron projection arborization; has input LpR1; part of neuron projection arborization) PMID:41604263
- FMRFa (FMRFamide): enables, IDA (has input FMRFaR; part of neuropeptide signaling pathway) PMID:30110323
- ths (thisbe): enables, IMP (has input htl; part of fibroblast growth factor receptor signaling pathway) PMID:19158183
- Burs (Bursicon): enables, IBA
- upd1 (unpaired 1): enables, IDA (has input dome) PMID:17855388
- wg (wingless): enables, IGI with fz2 (part of canonical Wnt signaling pathway; occurs in extracellular region; has input fz2) PMID:12729465; IDA (has input fz2; part of canonical Wnt signaling pathway) PMID:15459103; IDA (part of canonical Wnt signaling pathway; has input fz; occurs in extracellular region; causally upstream of segment polarity determination; causally upstream of chitin-based larval cuticle pattern formation) PMID:16163385; IDA (has input fz2; part of canonical Wnt signaling pathway; occurs in extracellular region) PMID:8717036
- spz5 (spatzle 5): enables, IPI with kek6 PMID:28846707; IDA (has input Tl; part of Toll signaling pathway; part of innate immune response) PMID:30361090; IDA (has input Tl; part of Toll signaling pathway; has input Toll-7; part of Toll signaling pathway) PMID:31088910
- myo (myoglianin): enables, IDA (has input wit; has input babo; part of activin receptor signaling pathway) PMID:16098524
- dpp (decapentaplegic): enables, IDA (has input tkv; has input put; part of BMP signaling pathway) PMID:12925593; IDA (part of BMP signaling pathway; has input tkv; has input put) PMID:15797386; IDA (part of BMP signaling pathway) PMID:15936330
- scw (screw): enables, IDA (part of BMP signaling pathway; has input sax; has input put; has input tkv) PMID:15797386
- wry (weary): enables, IDA (has input N; part of Notch signaling pathway) PMID:20203305
- SIFa (SIFamide): enables, IPI with SIFaR PMID:16378592
- gbb (glass bottom boat): enables, IDA (part of BMP signaling pathway) PMID:15936330; IDA (has input put; part of BMP signaling pathway; has input wit; part of BMP signaling pathway) PMID:19766717; IDA (has input put; has input tkv; has input wit) PMID:28924042
- CG15515 (uncharacterized protein): enables, IDA (has input ppk; has input ppk26; part of detection of wounding) PMID:41045928
- shv (shriveled): enables, IDA (has input mys) PMID:28219985
- Ilp2 (Insulin-like peptide 2): enables, IDA (has input InR; part of insulin receptor signaling pathway) PMID:29491510; IDA (has input InR; part of insulin receptor signaling pathway) PMID:29892262
- Nplp1 (Neuropeptide-like precursor 1): enables, IPI with Gyc76C PMID:21893139
- NT1 (Neurotrophin 1): enables, IDA (has input Tl; part of Toll signaling pathway; has input Toll-7; part of Toll signaling pathway) PMID:31088910
- pyr (pyramus): enables, IMP (has input htl; part of fibroblast growth factor receptor signaling pathway) PMID:19158183
- sNPF (short neuropeptide F precursor): enables, IPI with sNPF-R PMID:12887405
- Ser (Serrate): enables, IDA (has input N; part of Notch signaling pathway) PMID:20203305; IEA
- boss (bride of sevenless): enables, IDA (has input sev; part of sevenless signaling pathway) PMID:7680109
- Krn (Keren): enables, IDA (has input Egfr; part of epidermal growth factor receptor signaling pathway) PMID:12169631; IEA
- CCAP (Crustacean cardioactive peptide): enables, IPI with CCAP-R PMID:12177421; IPI with CCAP-R PMID:12646179

Further genes annotated to more specific terms (73):
upd3 Gpb5 Eh natalisin Manf AstC Orcokinin Sema1b Capa Dh31 wntD mav Proc Sgsf Ilp4 Dup99B Ilp3 Gpa2 Pburs Nplp3 NPF Wnt2 Pdf miple1 Acp36DE
upd2 Wnt10 CNMa miple2 Ilp1 CG12517 Akh Pvf2 Actbeta Acp98AB Nplp2 CG14069 spz6 SP AstA Sema2a Pvf3 Mip Ptth Gbp3 Acp33A Dsk Sema1a Hug amn
ITP CCHa1 Nplp4 Diedel bnl Sema2b Sema5c Gbp2 Wnt6 Acp32CD ETH Tk Dh44 AstCC Crz orion hh Gbp1 CCHa2 spz3 Trissin Ms spz4

Identifier: GO:0048018
Synonyms: signaling receptor ligand activity
Parent terms: is a signaling receptor activator activity
Child terms with annotated genes: cytokine activity (26); hormone activity (48); growth factor activity (22); morphogen activity (5); chemoattractant activity (2); chemorepellent activity (5); neuropeptide activity (32)
